CIN5 (Cin5p)
Saccharomyces cerevisiae, TFLink, small- and large-scale evidence

Targets (1843):
DPL1, PST2, MRPL24, RPS19B, SSK2, ART10, TY1A-OR, MDH2, LSM6, TIM11, HSP30, BCY1, MHP1, RPD3, TDH3, RPL8A, HNT1, ZRG8, GUT1, BRP1, ARG7, ATX1, RPS30A, CDC14, SEC11,
DLD2, ASN1, POM33, YPI1, VAC7, MGA1, KEX1, INO4, PCL1, RSB1, TOA1, CAR1, RPL11B, STL1, ATP17, FOL2, RPS31, YNK1, LSM3, TPK1, MIA40, RPS23B, ATG2, THI22, RRI1,
SCT1, PDC1, BUD20, TRM13, HSP26, PCM1, SNX41, SMT3, TY1B-BR, SAH1, TIM8, PAD1, HXT2, PXA2, YRF1-3, NTG1, GPM2, RPL27B, FIT2, REC107, WSC4, NVJ1, RTG3, RPS18A, GPT2,
FPK1, MRPL4, RPL35A, STE23, RTC6, MCT1, CLB1, ECM22, IMO32, COF1, POG1, HPA3, HRT3, SNU56, MDH1, CPA1, MFB1, IRC15, RPL40B, KIP1, HFD1, AHC2, TGL5, PMT4, ATP8,
RPS17A, MSM1, SPT7, ADE1, ADY2, SAM35, THR1, ECM30, BLI1, TDA4, PRM10, MIX17, DIG2, NCE102, ALO1, DSE4, STP3, THI4, RAD14, CCS1, FIT1, AVT1, RPC10, BIT2, BMH1,
RMA1, ERG11, PHO23, TIF11, RTR1, NIT1, ECM13, TSR2, DCS2, PHD1, LCB3, ERG4, TY1B-H, CHS1, GIS4, MDL2, PAR32, ATG31, MET2, RRT8, GUS1, CBF2, FLR1, EMP46, CCP1,
PDA1, SOR1, RPL23B, PLP2, VNX1, OMA1, CNL1, ERG3, FAF1, SPO71, TPC1, BSC5, PLB2, FYV5, MRPL37, REG1, ATO2, OXR1, FRE1, ERR2, SEC66, PUF3, SIP4, ABZ1, BUD28,
VRP1, GTO3, ATR1, LYS20, RTS3, MRX7, CWC27, CRF1, GON7, RSM22, SFK1, SIR2, MBR1, TEF1, RPS11B, SPC97, TYE7, CCT8, BUD21, GLN1, NMA2, RRD1, TPO2, MIT1, TSR3,
ABM1, HTB2, BEM1, XBP1, PRR2, VMA9, VPS41, ACS1, EXG1, EMW1, BAT2, STO1, RAD18, TYS1, KKQ8, HSP10, FLO10, HMS1, GPX2, STF2, ALY2, MSC1, MOH1, NOP16, SOF1,
FIN1, ISF1, ECM8, MLH1, DUT1, RPL28, VHR2, DFG16, SEC72, SHE9, MCM21, OSW7, ROM1, MATALPHA1, RPL12B, FPR1, YEN1, BOP3, GTT1, RSM18, RPN12, NAS2, FAA1, COX13, TPS3,
MRS4, RCF1, RPL8B, BET5, HRT1, BUB2, BGL2, UGX2, SEC17, HXT11, TRI1, MIX14, FBA1, NUM1, RPI1, ATP16, ARF2, UBP7, SCM3, SRS2, MBF1, ACF2, KSP1, RTF1, PYK2,
RPS16B, MNS1, WHI4, STE6, GAL10, VAN1, CST6, AGA1, HSV2, ACK1, KIC1, PFA5, VMA7, AGA2, PEX4, STB5, TOM71, MEF2, VPS54, POP5, AHP1, BXI1, TY1B-ER2, CUP1-1, KTR5,
MRPL33, SND2, BTS1, WHI2, SFC1, SUT2, ECO1, ALR1, PTR2, MPT5, RAD55, ERR3, MSN1, MID2, ABF2, TY1A-ML1, MRH1, GCR1, YCF1, TEL2, UBP6, THI20, RPL26A, KRE6, EBS1,
PRP2, HMLALPHA2, PIG2, GDB1, SSY1, ETP1, CYS4, YRO2, SLG1, SIP2, COS9, SAM2, SOK2, MFA2, APS1, ESC8, GPH1, FRT2, KAR3, MRPL39, HMLALPHA1, SPC1, MFM1, MND1, RPL33B,
ADE2, NCE103, GIP4, IES6, FMP16, OST2, LTP1, ECM19, BAR1, FRE7, TPO4, RIB5, TY1A-GR1, TCB2, TAX4, HRD1, OCH1, ALG14, RAD53, RCK2, ISD11, FAB1, GPI18, SWM2, POP6,
NUF2, TFC4, TDA3, LGE1, ISY1, RPL23A, TAH1, IOC4, BLS1, UTP9, UBC12, RKI1, RET3, YRF1-4, YEH2, YEF1, GRX1, ESL2, COA6, GAC1, SFA1, RPL41B, SDO1, COS6, RPP0,
PRR1, RDS1, RTC2, RIB4, CMD1, SHH3, YHP1, MPH1, SDH8, NOP53, BDF1, CTH1, MNT3, PAU20, AVO2, ATF2, MCH5, LSM7, SSA1, RNH203, HXT16, APE1, IME2, KIP2, MET14,
TYW1, MNN1, HLR1, MAK3, GND1, RPS26A, STP1, IML3, SNQ2, RSA3, ATG23, CUE3, AQY2, DEP1, SEC4, ILV3, RPL40A, YLF2, NUP100, PAM16, AIM3, HOT1, SWP1, KTR4, GCV3,
TDA8, TAT1, GAL2, PML39, RPT5, HSC82, CIN1, YBT1, RPL38, CYS3, PSO2, ERG7, PDR11, KCS1, WSC2, MRS1, PDS1, RPL19A, IES2, CIS3, RGI2, BSC4, TY1A-BL, MTH1, PAU23,
YAP6, RPS29B, PUG1, HXT15, FAS1, LYS21, RGD2, MET5, ULI1, UTR2, NDC80, GEP3, FZF1, ERG8, NDE2, GIS2, MTF2, ZPR1, STB3, GEP7, MUP3, AVT2, SOM1, COX15, MRPS5,
RNY1, PET494, IMA2, ZIP2, QDR3, CDC60, MAS1, RPL32, RRP40, FCY1, TY1B-PR3, MIX23, HAL1, STP4, URM1, HXT1, URA4, PEX14, JAC1, UBP3, VID28, PRE7, HUL5, PCP1, FMP45,
ROX1, PAT1, ELO3, MCM5, GLG1, ADE13, YPT52, PEA2, DCI1, IDP2, MAD3, YDJ1, EMC5, TY2B-OR1, RME1, MATALPHA2, PMS1, XRS2, MDM1, SAD1, ENA1, STD1, MAK32, AUS1, HSP42,
AQY1, RPL36A, SHB17, TY1A-LR3, FDH2, YPD1, SNX4, SET4, DFR1, MBP1, ENP2, NOG2, ZUO1, MCR1, TUB3, KRE29, TIP20, PHO84, RPL14A, SMF3, ACO1, MIP6, TY1A-JR1, ERS1, BEM4,
SIR1, AMD2, MIC12, CDC21, SBH2, SSU1, YKT6, IBA57, RPS24A, PHM6, HIS5, MF(ALPHA)1, RPS23A, VCX1, BNA1, ALD2, CHS5, MRPL31, YHI9, TY2A-F, MRPL44, TY1A-LR4, OPT1, PFK2, CIR2,
HXT5, BUD2, CAF130, APS3, TY1A-PR3, KTI12, ALP1, GDH2, DNL4, FCY2, SPO1, MRP10, SWI1, EGD1, RCR1, ATP14, YPS7, SEC20, DRS1, ARN1, ARO2, DAL3, SOL4, SPR1, DBP1,
RRP15, ADE16, GIC2, BUL1, ISU2, YAF9, IRA2, PNC1, HSM3, PWP2, SNO4, GCY1, VPS25, SMC6, RSM10, RRP36, RIM1, AIM7, MET16, ATG40, ARP5, BPH1, RRI2, UTP23, PNS1,
THI7, FLC1, PDR10, RPA135, CBT1, AIM20, FYV7, POL31, LSM5, SFP1, HXT9, MKS1, INN1, TEN1, FRK1, MED8, SEC9, GLR1, TY1B-NL1, STT4, SPO22, ERD1, PTR3, CEX1, RPL29,
EMG1, ECM32, PGM1, SEC1, MLH2, RTT107, RPS18B, AFR1, STB2, PBI2, FRD1, MRP8, ARE1, SLU7, PRO1, ASF1, LCD1, STE20, CBF1, RSM19, DSE2, SAG1, GIS3, HSP32, PLM2,
PUT4, MAL12, NUP42, SSE2, MON1, RPS24B, YJR084W, FKH1, ACT1, TY1A-DR4, FRQ1, CTI6, YCH1, JID1, TFA2, NRD1, PAU2, CLN3, RGI1, HXT6, RPS1A, PGA2, SKN1, MSS51, ERR1,
CDC40, PGU1, HXK1, PRM5, PMP2, OCA4, SRB6, SEM1, FRT1, PPH3, PAP2, RBL2, WHI3, ATG33, RPL17A, EIS1, PAU15, OST3, ASG1, TPS1, NUC1, LAP2, RCF2, BRR1, RPL22B,
ITC1, FAA4, YCK1, AIM17, GPR1, HSP150, NAT3, ASK1, MRP7, UBC8, POC4, OYE2, MXR1, MRL1, YSY6, RIB1, ACS2, PSA1, FUS1, CYB5, PPZ2, VPS65, DIF1, PCH2, CTT1,
SPT16, ACE2, RSC1, SRT1, SSP120, IXR1, PLB1, GAD1, YPT7, MGR3, SNZ3, HMRA1, PRE10, NCB2, RET2, RAD54, HMG2, SMK1, NRG1, SPO14, RGT2, AMD1, RPL42B, PYC2, TUB1,
SSM4, SPS100, NMA1, TY1A-BR, RAS1, DER1, LCL2, SFM1, EDC1, LCL1, UTH1, REC104, GPD1, COG3, TY1B-JR1, MAL31, DSD1, FMP48, YTA12, YAT1, TAF9, POP3, MHT1, CWH43, SEC61,
CSM3, GCV2, RPS27B, NET1, FUS2, COX23, ISR1, WTM1, GTR1, MSN2, DMC1, SGA1, IME1, RPB8, TGL3, MHF1, SFT2, HER1, DSF1, NTH2, ORM2, PLC1, COX7, DPS1, URA8,
GLT1, CAJ1, UGP1, ERG5, MSL1, PEX10, GAS3, SSH4, SBP1, SLZ1, PMA2, SET6, PHO81, NEM1, SUI1, ECM1, PPM2, OSM1, MIR1, PUB1, TMC1, FUN19, PCL10, AAP1, VPS73,
TRP4, FLO11, EPT1, THI21, SCW10, RPS16A, YGP1, SPC2, NHP6A, RAD7, PHO3, XPT1, RPS4A, MMS2, TY1B-PR2, SSB1, ZIP1, YEA6, LYS1, GAP1, DUR3, NOP10, TY1B-LR3, TSA2, IRC23,
EFM3, TIM50, GTS1, MEH1, HRR25, UTR5, CUP1-2, PIB1, PKP2, ATP15, HSL1, PDS5, SPP1, CUR1, DDR48, BAT1, SBE22, TFB5, MAE1, HPA2, HXT3, SSC1, PET9, GID8, POL1,
SSS1, RPL24B, ERG13, BNA6, RLM1, SRL3, SGN1, HXT14, DAL4, MRPL25, GND2, CBC2, PEX34, PSR1, SSK1, LYP1, MMT1, VID24, TY1A-OL, YKE2, CPR7, FKS3, MET32, ZEO1, TIM12,
ISU1, GTT2, UBC7, QCR8, CCC1, HES1, MFA1, FCF1, TPA1, TIM10, PAC1, RTN2, GCD11, VMA11, ACH1, COQ6, TY2B-B, GSY2, SUR2, PIC2, MRPL27, UGA3, SNL1, SSH1, DYN3,
PRP22, ZWF1, CSF1, HSH49, GPD2, CEM1, EEB1, PCT1, GNP1, TY1A-PR2, TFC3, RPS19A, IMD4, TY1B-OL, SPG4, CAN1, CBP4, RPS3, YPS3, SHC1, FUN30, MOD5, CYC1, MRN1, COX16,
MET30, HEM15, RIP1, HMT1, AGP1, LCB2, VHS3, BCS1, HXT12, RPL37A, ABP140, IES1, RCK1, NUP2, ENO2, NIT2, VTC3, MAL11, TY1B-DR1, ATP19, CAT8, FMP42, RPL10, HAP4, UTP11,
AIM34, KAE1, LAP3, POL3, SPO11, SPO73, BER1, SOR2, NSE1, RPS21A, FEX2, SNT1, NQM1, RPS15, NCE101, UTR4, SMD3, PEX29, MET17, UPS2, YIA6, STE3, COX6, COX8, RHO3,
HEK2, SLD5, DSF2, RFA1, TPO1, POP8, RAD5, RTC3, GRH1, HSP12, RRT14, RSC3, MSA1, ANB1, SPE3, TDH1, DAP1, FRS1, DIC1, DUS3, SMB1, SED1, CUS2, RPL26B, COQ10,
TY1A-DR2, TY1A-DR1, RPL34A, SPP2, VMA13, TY1A-LR2, OPI10, TDH2, SLY41, RPB10, COQ2, CWC21, MED7, YPT35, DSE1, NAT1, PHO89, UBX6, PEX18, TY2B-DR3, SWC3, PEX12, CSR1, CFT1, LSB1,
CDC25, TOS8, RPL4B, CIN5, RPS25B, ADP1, SDH5, SDS23, GAS2, SMP1, SPG3, MCH4, ARO80, CHA4, SUT1, PAU7, SPT21, PGK1, HTB1, SFB2, SCH9, DOT6, XYL2, SED4, PET111,
NDJ1, FPR2, RPL4A, RPS26B, INP51, VPS53, ADH1, SIM1, SGE1, BUD6, ROD1, CYC7, TY1B-ER1, RDL2, MRX9, APA2, RPL19B, PTM1, RIM11, FSH1, FRE3, MAG1, EFB1, SSA3, CYB2,
RPL20B, THR4, GTF1, DEF1, GCG1, ODC1, DDI1, TRX2, MRP17, DMA1, MGS1, ORC6, UGA1, HSP31, RTT102, HAL5, ATG26, TY1A-MR2, SRP21, EMP70, RPR2, STE2, TMS1, CDC16, SPS4,
SIS2, HOM3, UNG1, EUC1, STE11, PSK1, ERG27, URA1, RHB1, GIP3, FUN26, NOP8, SMI1, POT1, SNX3, RPL22A, PRY2, ERV14, VHR1, RPS2, ALD6, FMP40, TAD3, PAU18, ENO1,
AFG1, PRC1, SEF1, GIM5, DIA3, HXT13, TOF2, GIP1, PIR5, PIN3, ECM38, PAU1, CAF20, XDJ1, SIP18, SHM2, CDH1, SEC7, URA2, URA10, GRE2, ACA1, MDM35, VTC2, OCA5,
APT2, PAU13, ARP7, LTV1, RPA12, TOM5, BNS1, RAD34, RPS17B, NUP159, ACF4, TDA7, SYM1, KRE1, LAS17, SMD2, REV1, QCR7, SAT4, POF1, RSM27, HIT1, HXT7, YAK1, PCD1,
YPT32, MIG2, SNF3, TY1B-GR1, HSP82, SPL2, PXA1, RPS10B, EGD2, HEM3, SWS2, RPP1B, PTK1, MTD1, EHT1, GPX1, MVD1, WSS1, PRY1, RPS1B, RPL37B, CCA1, SRL1, TIR3, CYT1,
GUP2, PAU11, TOK1, COS111, ATG4, TY1A-DR5, GLY1, RPL25, TY2B-GR2, RNH202, RPL42A, DPM1, TPS2, ATP20, TPO3, AXL1, RIM101, PAN5, TY1B-GR3, PKC1, PFK27, PEX25, NOC4, LAM4, RUB1,
TOM6, TY1B-BL, RVS161, ANS1, ITR2, IMA5, PDR15, RNR4, RPL16A, DIB1, ASN2, SSZ1, SYT1, LRP1, CYT2, RPL14B, CTF19, CRM1, RML2, STE18, JJJ2, FAR3, ATP2, NTF2, AIM23,
HXT8, MLS1, RPL27A, SGS1, HBN1, ENV9, TMA16, MCM3, FEX1, AVT3, GDH1, SIW14, SHH4, GSH1, FET4, RSM7, MAL13, GFD1, SRV2, GTT3, TFC7, SSN3, MPC3, TDA11, RIT1,
RPL13B, TEF4, SDH3, ELO1, SRF1, RPB2, ATG8, HXT4, SUN4, RPP1A, LAG1, HUL4, RDL1, RPL24A, PIR1, YHB1, CYC8, YPT53, CTF18, DLD1, RPL35B, ADH5, SSN2, PFS1, LSB6,
DNA2, RPL43A, RPL33A, TY1B-DR5, EXG2, REC114, FES1, RPS25A, BAP2, RSN1, TDA1, OM45, YSW1, GPI14, PDC5, ARG1, TY1A-ER2, FMT1, BCH1, YHC1, MMP1, STE24, APE2, RPC82, RIM8,
RIO1, TNA1, SRM1, LRO1, RRP1, IMD3, RTC5, CRC1, ARO10, REH1, MOT2, TIM13, FKS1, MRX12, LEE1, DUG1, SNZ2, NDL1, APS2, LEU3, TRM8, CTR1, UBP9, MIM1, SUE1,
MET13, TOD6, RPL15A, TUB2, AKL1, UBC5, SPC3, TOS3, RPS5, THI72, HNM1, MND2, SAM1, PMT3, MCK1, TY2B-LR1, PDC6, PSY3, PRP5, DAN4, KES1, CDC31, RPL41A, MTC4, RFA2,
EMI2, NPR2, RPS22B, RPS27A, PEX1, PLB3, CTR3, CDC19, CTS1, ASR1, SAP155, APQ12, MAM3, GLC3, TOP2, RPN3, RPL31A, COX12, BTN2, KIN28, BUD19, RPL11A, ELF1, RPS28B, PKR1,
THG1, SFG1, PAU16, COS3, FUI1, IKS1, GAL4, HEM12, LYS14, ABP1, PPA2, YEH1, TY1B-OR, PRB1, ATP18, MIC19, RMI1, CLB6, RPS6A, SNF7, NAR1, PRY3, SPT4, AMA1, RGR1,
TY1A-PL, YCT1, SUL1, ATG15, PRI2, OCA6, RPS21B, PRM1, COS12, AGX1, BAG7, TY1A-H, RPL3, ICS3, RSF2, BDP1, RDR1, POL4, YHK8, MYO1, TOM7, HEL1, LOT5, TSC11, CHS7,
MF(ALPHA)2, OAF3, PHM7, NMD5, INP54, TMA7, UBP15, LHS1, CYC3, BET4, VHS1, ECM5, YPR1, ACM1, ITR1, RNH201, GRS2, ARA2, POL32, RPS10A, LIA1, SHR5, KEL2, SEO1, AIM6,
IES4, FMP46, TRM5, PDH1, SSP1, TY1A-GR3, RAD23, ERC1, TUB4, MRP20, GSP2, UBC9, LSB3, RPL17B, ATG27, SKS1, TY2B-DR2, AIM26, DDR2, ARI1, TCB1, NSG1, TIP1, TKL2, SKI3,
PXR1, PMT7, CHS2, NIP7, DUR1, HAT2, PCA1, TY3B-I, HDA3, SEN1, IMA4, MED11, CDC6, PPM1, RPS6B, TKL1, VTC1, POX1, FRE5, EST3, LEU1, HPF1, USE1, CIN4, TFA1,
PAU14, OXA1, POR2, NHP2, PCL8, RAX1, RPL20A, HUB1, MAK10, HAM1, YSP3, FHN1, SCW4, TY1B-PL, RPS22A, TAO3, EAR1, PGI1, GUK1, ERG28, GRE1, AIM39, RAD2, GAT2, PBP1,
HXK2, MNN4, ALB1, HEM4, ASG7, RPS12, RTT10, MCD1, YAR1, FRE4, DNF3, WTM2, ATG16, HTA1, PIR3, SAP4, ICS2, HXT17, YNG1, TY1A-NL1, NCA3, ADH3, LEU2, SSA4, GAL3,
DGK1, HYP2, IMA3, SIN4, SUC2, TIF6, ALD5, URA3, GNA1, OYE3, LAS1, SEC24, TPK2, APE3, RPL43B, HIP1, STB6, HTA2, FLO9, ACB1, CBP2, SIA1, PRM8, MAL32, UME6,
DIG1, SEC8, NUP84, CSE4, GIS1, TY2B-F, NTH1, NAT5, RPS11A, IMG1, BNI1, BSC1, ERG25, RPL15B, TIF4631, SPI1, CLU1, SNC2, RPM2, CRT10, IML2, CRZ1, TVP18, ALT1, SAF1,
RPN13, HSF1, LAS21, PSE1, DIN7, KCC4, IPT1, NDE1, DLD3, COT1, ARG80, FUR1, APC1, BDH2, SCD5, RPB11, MIH1, RPL31B, HNT2, IRC25, AGE1, TAH11, IRC5, RPB9, DED1,
NFU1, PSP1, SPO23, PTA1, YRR1, HMS2, OAC1, CSN9, HSE1, NAM2, QRI5, RPL30, CUE4, PAN1, MMM1, SNC1, CRH1, PIG1, FMC1, ADE17, STT3, TEC1, ALD3, PFD1, MSH4,
MSS11, PDR1, LIP1, LSM2, PGC1, HFA1, RHO5, AIM29, HMRA2, FMP33, HEM1, TY1B-ML1, ERV15, GYP7, TY1B-DR4, MIG3, SSN8, SLD2, LDB18, SNU23, ICY1, ECM25, GPI16, RPS29A, HOG1,
THP1, PCS60, LYS4, TDA6, SNF11, TRM9, KNS1, MRPS18, NOP15, DIP5, UIP4, BUD7, CCL1, JLP1, ATH1, RNP1, LPX1, NDI1, TRX1, PHO11, SEC12, YJU3, RPS30B, STI1, SPG1,
LCB1, PFK1, ERG9, DET1, SDP1, MEK1, SPS22, HHF1, RRT13, MAD2, PMR1, CDC26, NRT1, PAU24, ASK10, ASF2, VBA2, SRX1, ALE1, ZRT3, OLA1, GUT2, SKN7, TOA2, VMA21,
AHC1, FCF2, FLX1, PAU12, EDC2, GOR1, GPP2, MLF3, BET2, COX17, MSP1, ATP22, MNE1, PAI3, MBB1, SOD1, MEP1, TMA10
